ZNF554 (zinc finger protein 554)
Homo sapiens, ChEA3 tissue library, prostate

Content: genes co-expressed with the factor in samples of this tissue

Co-expressed genes (300):
CA5A CACNA1A SAG ZNF556 TRIM72 ZNF665 C5AR2 TAF8 FCAR ZNF70 TCF23 RPS6KA5 TSLIG3C LRRC57 BCAS4 ZNF382 ZNF788P HINFP ZNF713 KIR3DX1 ABCC9 ORAI2 IKZF3 SLC35E3 ZNF383
TRMT9B TSPAN10 P2RX5-TAX1BP3 ZBTB8B CRYBB2P1 KIF6 ZNF793 C2orf81 FAM227A PTGES3L WDR31 MTO1 ZNF8 NIBAN3 LAIR1 PCDHB1 RP11-286N22.8 RP11-307A17.2 FAM221A CACNG8 SLC7A14 HERC2P8 ANKS4B HERC2P5 C4orf36
SCAND2P ZNF101 NKAP LRMDA SPIRE2 RILPL1 ZBTB8A PLA2G4C ZNF506 GOLGA8R TLCD2 CHST12 RP5-1000K24.2 ACBD7 GABPB2 CCR4 ZBTB25 COL28A1 ZNF674 ZSCAN5A NANOG OR7D2 PDZD7 ZKSCAN3 ZNF785
OPA3 TMEM266 SLC27A5 SLC24A4 MCF2L2 AP4S1 RAD51D ABRAXAS1 AP1M1 HCAR1 CHST6 ZNF766 MYO15A HIF3A MEFV ZNF169 ZNF850 USHBP1 AC073065.3 DCDC1 ZNF774 CYB5R5 ZNF347 TOGARAM2 HYKK
CCL22 PDE4C ACKR2 TMEM192 PAAF1 TRIM73 GTF2IRD2 C15orf40 TCAF2 KLHL6 ZNF829 SLC28A2 RILPL2 RP11-10O17.1 DAPK2 WHAMMP3 SVOP PEX26 ZNF445 CSF2RA SPN CATSPERG ADGRD2 DNAAF1 ORC4
METTL21A OPHN1 SPINK9 DRC8 PCDHA4 C5AR1 RNFT2 RP11-551L14.4 SLC60A2 SLC4A8 KLHL33 IL12RB1 TTC7B WTIP NPFFR1 SLC14A2 RP11-111M22.2 HELB PRR19 ZNF557 CTCFL MRPS17P1 KIAA2012 ZNF791 HEMK1
CLN3 PPP5D1P SLC25A45 MOBP CCDC30 GEMIN6 PGBD4 ZNF611 PGM5P2 ZNF333 ALG11 TMEM116 ZC3H12D ZNF431 RP11-455G16.1 GSG1 PIGL KLRD1 LTO1 LINC02210 CFAP97D1 ZFP82 PABIR3 CEP112 FRRS1L
AC016712.1 MSH5 FOXL2NB RNF125 LA16C-431H6.6 ZNF891 ZNF268 RP11-153M7.3 PEAK1 MGAT4C ACOT11 ZC3H11D SLC26A8 ATCAY DLEU1 ZNF527 ZNF200 DISP2 ZNF19 ZNF844 ZNF519 OLA1P3 DAND5 PARP15 CDKL5
ZFP14 SFI1 TEX9 LRRC2 FAM228B CCDC122 DPY19L2P2 C12orf76 ATP10B CDH8 SEPTIN7P2 AC156455.2 GPR155 MORN3 NQO2 TMEM45A AL023806.1 C2CD3 ARL10 GFOD2 ZNF500 MAGI2 ITK MIPOL1 LRRTM4
ADAMTSL3 KIAA1328 C8orf34 SSTR2 ACSF3 KCNJ5 HYPK IRGQ CCDC125 ASB3 ZNF26 CFAP92 FAM241A MTRFR KYNU SHISA9 CTD-2521M24.4 RP11-44D5.1 MYLK3 TRAPPC2 XKR9 AC110926.4 ATP6V0A2 ODF2L C4BPB
ZNF667 DMAC2L KCNK6 NRDE2 SLC25A16 ZNF546 GNRHR2 SULT1B1 ZNF660 MORC4 P2RX4 CHRNA7 PSPN WDPCP SLFN12L CFAP54 LRCH3 GPR82 KCNE4 KPNA5 MED9 ABCA9 LRTOMT NMNAT1 SLC2A11
EYS XKR4 RBM22P2 CD226 SLC9A4 TIPE1 FAAP24 INO80C ALG14 LYPD5 NEK5 ATP1A4 RPAP2 SCART1 NLRC3 TMEM182 RP11-586D19.1 ZNF570 RP11-308D16.2 ZNF670-ZNF695 TYW5 METTL22 ANKLE1 TSSC2 RPP14
